adenosine-3',5'-cyclic phosphorothioate
Homo sapiens, Harmonizome dataset CTD Gene-Chemical Interactions

Link: http://ctdbase.org/detail.go?type=chem&acc=C016957
Set type: chemical
Association: gene-chemical associations by manual literature curation
Measurement: association by literature curation

Genes (10):
AGT, BAX, BCL2, CREB1, CXCL8, LEP, MAPK1, MAPK3, SELE, TNF
